Disease: idiopathic scoliosis
Species: Xenopus tropicalis
Database: Alliance of Genome Resources disease annotations
Description: A scoliosis with no known cause.
Identifier: DOID:0060250
Parent terms: is a scoliosis
Evidence codes: IEA electronic annotation

Associated genes (16):
- dnaaf1 (dynein axonemal assembly factor 1): implicated via orthology, IEA based on dnaaf1 (Dre)
- dnah10 (dynein axonemal heavy chain 10): implicated via orthology, IEA based on dnah10 (Dre)
- dpy19l1 (dpy-19 like C-mannosyltransferase 1): implicated via orthology, IEA based on dpy19l1l (Dre)
- katnb1 (katanin regulatory subunit B1): implicated via orthology, IEA based on katnb1 (Dre)
- kif6 (kinesin family member 6): implicated via orthology, IEA based on kif6 (Dre)
- kif7 (kinesin family member 7): implicated via orthology, IEA based on kif7 (Dre)
- mbtps1 (membrane bound transcription factor peptidase, site 1): implicated via orthology, IEA based on Mbtps1 (Mmu)
- ppp2r3b (protein phosphatase 2 regulatory subunit B', beta): implicated via orthology, IEA based on ppp2r3b (Dre)
- prmt5 (protein arginine methyltransferase 5): implicated via orthology, IEA based on Prmt5 (Mmu)
- ptk7 (protein tyrosine kinase 7 (inactive)): implicated via orthology, IEA based on ptk7a (Dre)
- ptpn11 (protein tyrosine phosphatase, non-receptor type 11): implicated via orthology, IEA based on Ptpn11 (Mmu)
- runx3 (RUNX family transcription factor 3): implicated via orthology, IEA based on Runx3 (Mmu)
- slc39a8 (solute carrier family 39 (zinc transporter), member 8): implicated via orthology, IEA based on slc39a8 (Dre)
- slc6a9 (solute carrier family 6 member 9): implicated via orthology, IEA based on SLC6A9 (Hsa), slc6a9 (Dre)
- sspo (SCO-spondin): implicated via orthology, IEA based on sspo (Dre)
- zmynd10 (zinc finger MYND-type containing 10): implicated via orthology, IEA based on zmynd10 (Dre)
